Organism: Homo sapiens
Source: Enrichr library BioPlex 2017
Set type: proteins that physically interact with the named protein or belong to its complex
Resource: http://bioplex.hms.harvard.edu/

Genes (18):
CHIA, CRTAC1, DNAJC7, DOCK5, HDAC7, HSD17B8, IFIT1B, IQCF1, IRF3, KLK11, PARVA, PLAU, RAB3A, RGS20, RIMKLA, TKT, TSHR, TULP2

Set: MOCOS
